Relations of Homo sapiens ACP2 in MSigDB transcription factor motif sets, through Pathway Commons

ACP2 has its expression controlled by ELK1; ETS1; GABPA; GABPB1; GABPB2; SREBF1.